Organism: Arabidopsis thaliana
Source: miEAA, miRBase Family precursor

microRNAs (1):
ath-MIR827

microRNA set: MIR827 3
